# OBP4 (AT5G60850) (part 2 of 4)

Organism: Arabidopsis thaliana
Source: AGRIS AtRegNet

DAP-seq targets, PMID 27203113, continued:
AT2G19385, AT2G19390, AT2G19410, AT2G19420, AT2G19460, AT2G19530, AT2G19540, AT2G19572, AT2G19582, AT2G19630, AT2G19650, AT2G19700, AT2G19780, AT2G19790, AT2G19802, AT2G19803, AT2G19825, AT2G19850, AT2G19880, AT2G19910, AT2G19920, AT2G19930, AT2G20030, AT2G20050, AT2G20060,
AT2G20080, AT2G20110, AT2G20280, AT2G20320, AT2G20350, AT2G20440, AT2G20555, AT2G20590, AT2G20595, AT2G20635, AT2G20723, AT2G20724, AT2G20740, AT2G20805, AT2G20921, AT2G20970, AT2G21010, AT2G21045, AT2G21080, AT2G21160, AT2G21172, AT2G21188, AT2G21230, AT2G21300, AT2G21385,
AT2G21390, AT2G21460, AT2G21480, AT2G21510, AT2G21530, AT2G21550, AT2G21680, AT2G21690, AT2G21720, AT2G21810, AT2G21860, AT2G21905, AT2G22145, AT2G22160, AT2G22210, AT2G22320, AT2G22345, AT2G22420, AT2G22426, AT2G22460, AT2G22482, AT2G22520, AT2G22530, AT2G22600, AT2G22620,
AT2G22650, AT2G22690, AT2G22730, AT2G22750, AT2G22795, AT2G22805, AT2G22941, AT2G23040, AT2G23060, AT2G23100, AT2G23230, AT2G23321, AT2G23360, AT2G23390, AT2G23400, AT2G23440, AT2G23450, AT2G23520, AT2G23530, AT2G23680, AT2G23690, AT2G23700, AT2G23710, AT2G23720, AT2G23755,
AT2G23780, AT2G23790, AT2G23840, AT2G23860, AT2G23880, AT2G23900, AT2G23940, AT2G23950, AT2G23960, AT2G24040, AT2G24110, AT2G24130, AT2G24140, AT2G24165, AT2G24170, AT2G24230, AT2G24250, AT2G24255, AT2G24280, AT2G24285, AT2G24440, AT2G24460, AT2G24617, AT2G24625, AT2G24670,
AT2G24690, AT2G24696, AT2G24700, AT2G24750, AT2G24760, AT2G24761, AT2G24880, AT2G24960, AT2G24990, AT2G25070, AT2G25120, AT2G25130, AT2G25190, AT2G25200, AT2G25210, AT2G25220, AT2G25280, AT2G25300, AT2G25305, AT2G25310, AT2G25312, AT2G25355, AT2G25390, AT2G25430, AT2G25450,
AT2G25460, AT2G25480, AT2G25482, AT2G25530, AT2G25565, AT2G25590, AT2G25650, AT2G25670, AT2G25720, AT2G25730, AT2G25735, AT2G25737, AT2G25760, AT2G25770, AT2G25780, AT2G25790, AT2G25800, AT2G25920, AT2G25970, AT2G26050, AT2G26110, AT2G26120, AT2G26135, AT2G26190, AT2G26210,
AT2G26230, AT2G26267, AT2G26270, AT2G26340, AT2G26380, AT2G26390, AT2G26440, AT2G26450, AT2G26500, AT2G26520, AT2G26600, AT2G26620, AT2G26695, AT2G26750, AT2G26780, AT2G26790, AT2G26800, AT2G26810, AT2G26882, AT2G26940, AT2G27060, AT2G27080, AT2G27130, AT2G27140, AT2G27160,
AT2G27228, AT2G27229, AT2G27240, AT2G27270, AT2G27280, AT2G27285, AT2G27315, AT2G27320, AT2G27375, AT2G27402, AT2G27420, AT2G27430, AT2G27440, AT2G27460, AT2G27480, AT2G27500, AT2G27505, AT2G27520, AT2G27540, AT2G27570, AT2G27610, AT2G27650, AT2G27680, AT2G27710, AT2G27730,
AT2G27775, AT2G27780, AT2G27790, AT2G27850, AT2G27950, AT2G27980, AT2G28053, AT2G28080, AT2G28085, AT2G28120, AT2G28140, AT2G28200, AT2G28220, AT2G28270, AT2G28280, AT2G28310, AT2G28315, AT2G28320, AT2G28330, AT2G28360, AT2G28410, AT2G28480, AT2G28490, AT2G28510, AT2G28540,
AT2G28570, AT2G28580, AT2G28590, AT2G28620, AT2G28660, AT2G28671, AT2G28690, AT2G28710, AT2G28750, AT2G28780, AT2G28790, AT2G28810, AT2G28870, AT2G28970, AT2G28990, AT2G29010, AT2G29020, AT2G29260, AT2G29300, AT2G29360, AT2G29510, AT2G29590, AT2G29770, AT2G29810, AT2G29930,
AT2G29970, AT2G29995, AT2G30032, AT2G30050, AT2G30060, AT2G30115, AT2G30160, AT2G30320, AT2G30362, AT2G30380, AT2G30450, AT2G30460, AT2G30480, AT2G30540, AT2G30600, AT2G30620, AT2G30650, AT2G30695, AT2G30700, AT2G30740, AT2G30925, AT2G30933, AT2G30940, AT2G30960, AT2G31005,
AT2G31010, AT2G31035, AT2G31050, AT2G31080, AT2G31110, AT2G31210, AT2G31220, AT2G31290, AT2G31335, AT2G31345, AT2G31390, AT2G31432, AT2G31440, AT2G31520, AT2G31540, AT2G31560, AT2G31625, AT2G31670, AT2G31700, AT2G31730, AT2G31740, AT2G31800, AT2G31820, AT2G31850, AT2G31902,
AT2G31920, AT2G31990, AT2G32000, AT2G32020, AT2G32040, AT2G32090, AT2G32110, AT2G32190, AT2G32210, AT2G32235, AT2G32240, AT2G32280, AT2G32295, AT2G32310, AT2G32320, AT2G32487, AT2G32520, AT2G32550, AT2G32580, AT2G32640, AT2G32710, AT2G32730, AT2G32795, AT2G32820, AT2G32910,
AT2G32970, AT2G33010, AT2G33250, AT2G33255, AT2G33360, AT2G33370, AT2G33400, AT2G33435, AT2G33440, AT2G33490, AT2G33510, AT2G33707, AT2G33720, AT2G33796, AT2G33845, AT2G33847, AT2G33960, AT2G34000, AT2G34020, AT2G34030, AT2G34080, AT2G34140, AT2G34150, AT2G34186, AT2G34190,
AT2G34200, AT2G34240, AT2G34290, AT2G34330, AT2G34340, AT2G34350, AT2G34355, AT2G34360, AT2G34380, AT2G34510, AT2G34530, AT2G34655, AT2G34670, AT2G34740, AT2G34750, AT2G34835, AT2G34890, AT2G34950, AT2G35080, AT2G35120, AT2G35170, AT2G35290, AT2G35330, AT2G35345, AT2G35360,
AT2G35570, AT2G35590, AT2G35613, AT2G35680, AT2G35730, AT2G35733, AT2G35738, AT2G35820, AT2G35840, AT2G35859, AT2G35880, AT2G35920, AT2G35970, AT2G36040, AT2G36090, AT2G36200, AT2G36325, AT2G36330, AT2G36340, AT2G36350, AT2G36355, AT2G36360, AT2G36370, AT2G36410, AT2G36485,
AT2G36500, AT2G36550, AT2G36570, AT2G36600, AT2G36650, AT2G36690, AT2G36695, AT2G36720, AT2G36730, AT2G36835, AT2G36854, AT2G36885, AT2G36916, AT2G36970, AT2G37030, AT2G37050, AT2G37070, AT2G37100, AT2G37120, AT2G37130, AT2G37160, AT2G37195, AT2G37220, AT2G37290, AT2G37370,
AT2G37435, AT2G37440, AT2G37478, AT2G37480, AT2G37510, AT2G37585, AT2G37600, AT2G37610, AT2G37670, AT2G37690, AT2G37730, AT2G37750, AT2G37900, AT2G37910, AT2G37980, AT2G38070, AT2G38090, AT2G38100, AT2G38150, AT2G38250, AT2G38330, AT2G38350, AT2G38370, AT2G38420, AT2G38510,
AT2G38590, AT2G38610, AT2G38630, AT2G38680, AT2G38790, AT2G38840, AT2G38890, AT2G38920, AT2G38970, AT2G38995, AT2G39000, AT2G39020, AT2G39040, AT2G39130, AT2G39170, AT2G39210, AT2G39260, AT2G39300, AT2G39390, AT2G39400, AT2G39410, AT2G39415, AT2G39420, AT2G39430, AT2G39445,
AT2G39500, AT2G39610, AT2G39620, AT2G39630, AT2G39710, AT2G39782, AT2G39795, AT2G39805, AT2G39850, AT2G39851, AT2G39860, AT2G39910, AT2G39950, AT2G39960, AT2G39980, AT2G40004, AT2G40050, AT2G40070, AT2G40116, AT2G40120, AT2G40130, AT2G40200, AT2G40233, AT2G40310, AT2G40390,
AT2G40420, AT2G40430, AT2G40460, AT2G40520, AT2G40560, AT2G40570, AT2G40580, AT2G40590, AT2G40620, AT2G40640, AT2G40700, AT2G40720, AT2G40770, AT2G40815, AT2G40820, AT2G40910, AT2G40925, AT2G40955, AT2G40990, AT2G41050, AT2G41130, AT2G41225, AT2G41233, AT2G41250, AT2G41330,
AT2G41360, AT2G41450, AT2G41480, AT2G41550, AT2G41620, AT2G41705, AT2G41710, AT2G41730, AT2G41745, AT2G41790, AT2G41800, AT2G41810, AT2G41820, AT2G41830, AT2G41835, AT2G41890, AT2G41945, AT2G41960, AT2G42030, AT2G42040, AT2G42080, AT2G42100, AT2G42110, AT2G42140, AT2G42170,
AT2G42190, AT2G42220, AT2G42300, AT2G42310, AT2G42320, AT2G42330, AT2G42360, AT2G42450, AT2G42460, AT2G42520, AT2G42550, AT2G42640, AT2G42700, AT2G42720, AT2G42780, AT2G42835, AT2G43110, AT2G43120, AT2G43141, AT2G43150, AT2G43160, AT2G43235, AT2G43260, AT2G43300, AT2G43320,
AT2G43340, AT2G43370, AT2G43420, AT2G43445, AT2G43450, AT2G43460, AT2G43530, AT2G43550, AT2G43700, AT2G43730, AT2G43740, AT2G43760, AT2G43795, AT2G43800, AT2G43871, AT2G43880, AT2G43945, AT2G44000, AT2G44040, AT2G44070, AT2G44090, AT2G44120, AT2G44130, AT2G44210, AT2G44260,
AT2G44280, AT2G44330, AT2G44360, AT2G44530, AT2G44578, AT2G44581, AT2G44600, AT2G44670, AT2G44820, AT2G44850, AT2G44920, AT2G44930, AT2G44940, AT2G45060, AT2G45220, AT2G45300, AT2G45340, AT2G45380, AT2G45434, AT2G45460, AT2G45520, AT2G45530, AT2G45540, AT2G45590, AT2G45600,
AT2G45670, AT2G45695, AT2G45720, AT2G45750, AT2G45820, AT2G45920, AT2G46200, AT2G46250, AT2G46375, AT2G46455, AT2G46535, AT2G46580, AT2G46600, AT2G46640, AT2G46690, AT2G46780, AT2G46810, AT2G46890, AT2G46900, AT2G46915, AT2G46940, AT2G47020, AT2G47050, AT2G47250, AT2G47310,
AT2G47380, AT2G47560, AT2G47630, AT2G47720, AT2G47740, AT2G47960, AT2G48020, AT2G48160, AT3G01175, AT3G01202, AT3G01300, AT3G01310, AT3G01325, AT3G01350, AT3G01430, AT3G01472, AT3G01490, AT3G01690, AT3G01710, AT3G01750, AT3G01790, AT3G01810, AT3G01860, AT3G02010, AT3G02030,
AT3G02060, AT3G02070, AT3G02080, AT3G02120, AT3G02190, AT3G02220, AT3G02242, AT3G02250, AT3G02290, AT3G02370, AT3G02390, AT3G02490, AT3G02500, AT3G02590, AT3G02620, AT3G02640, AT3G02750, AT3G02770, AT3G02820, AT3G02840, AT3G02880, AT3G02890, AT3G02910, AT3G03010, AT3G03040,
AT3G03080, AT3G03270, AT3G03290, AT3G03341, AT3G03360, AT3G03550, AT3G03560, AT3G03580, AT3G03680, AT3G03700, AT3G03726, AT3G03730, AT3G03770, AT3G03776, AT3G03790, AT3G03826, AT3G03855, AT3G03880, AT3G03920, AT3G03930, AT3G03940, AT3G03970, AT3G04020, AT3G04040, AT3G04160,
AT3G04170, AT3G04210, AT3G04220, AT3G04250, AT3G04330, AT3G04410, AT3G04470, AT3G04490, AT3G04500, AT3G04545, AT3G04550, AT3G04590, AT3G04600, AT3G04660, AT3G04721, AT3G04840, AT3G04850, AT3G04855, AT3G04920, AT3G04970, AT3G04990, AT3G05050, AT3G05155, AT3G05160, AT3G05165,
AT3G05170, AT3G05230, AT3G05320, AT3G05327, AT3G05340, AT3G05345, AT3G05400, AT3G05470, AT3G05540, AT3G05570, AT3G05620, AT3G05640, AT3G05675, AT3G05725, AT3G05727, AT3G05741, AT3G05760, AT3G05770, AT3G05858, AT3G05900, AT3G05905, AT3G05910, AT3G05936, AT3G06019, AT3G06070,
AT3G06090, AT3G06125, AT3G06160, AT3G06180, AT3G06210, AT3G06270, AT3G06280, AT3G06310, AT3G06330, AT3G06340, AT3G06390, AT3G06410, AT3G06450, AT3G06520, AT3G06530, AT3G06590, AT3G06665, AT3G06750, AT3G06770, AT3G06778, AT3G06840, AT3G06870, AT3G06890, AT3G07010, AT3G07025,
AT3G07090, AT3G07180, AT3G07190, AT3G07250, AT3G07260, AT3G07270, AT3G07274, AT3G07280, AT3G07290, AT3G07300, AT3G07310, AT3G07320, AT3G07340, AT3G07380, AT3G07440, AT3G07500, AT3G07540, AT3G07568, AT3G07570, AT3G07690, AT3G07700, AT3G07820, AT3G07910, AT3G07920, AT3G07930,
AT3G08030, AT3G08600, AT3G08620, AT3G08670, AT3G08680, AT3G08762, AT3G08820, AT3G08947, AT3G08960, AT3G09010, AT3G09032, AT3G09080, AT3G09180, AT3G09375, AT3G09385, AT3G09405, AT3G09440, AT3G09505, AT3G09670, AT3G09830, AT3G09870, AT3G09960, AT3G10015, AT3G10116, AT3G10120,
AT3G10130, AT3G10180, AT3G10210, AT3G10240, AT3G10250, AT3G10260, AT3G10330, AT3G10430, AT3G10460, AT3G10526, AT3G10610, AT3G10790, AT3G10845, AT3G10880, AT3G10890, AT3G10915, AT3G10930, AT3G10950, AT3G10990, AT3G11000, AT3G11180, AT3G11210, AT3G11230, AT3G11310, AT3G11320,
AT3G11350, AT3G11380, AT3G11385, AT3G11405, AT3G11420, AT3G11450, AT3G11470, AT3G11490, AT3G11500, AT3G11560, AT3G11580, AT3G11600, AT3G11690, AT3G11773, AT3G11830, AT3G11880, AT3G11960, AT3G11964, AT3G12020, AT3G12030, AT3G12150, AT3G12180, AT3G12260, AT3G12320, AT3G12340,
AT3G12470, AT3G12545, AT3G12590, AT3G12640, AT3G12710, AT3G12730, AT3G12900, AT3G12915, AT3G12930, AT3G12950, AT3G12977, AT3G12981, AT3G13000, AT3G13061, AT3G13062, AT3G13120, AT3G13190, AT3G13226, AT3G13250, AT3G13310, AT3G13340, AT3G13432, AT3G13480, AT3G13500, AT3G13525,
AT3G13594, AT3G13630, AT3G13650, AT3G13670, AT3G13700, AT3G13760, AT3G13770, AT3G13800, AT3G13820, AT3G13930, AT3G13980, AT3G13990, AT3G14060, AT3G14075, AT3G14100, AT3G14120, AT3G14170, AT3G14250, AT3G14260, AT3G14280, AT3G14395, AT3G14431, AT3G14517, AT3G14580, AT3G14595,
AT3G14730, AT3G14740, AT3G14820, AT3G14840, AT3G14860, AT3G14870, AT3G14880, AT3G14890, AT3G14920, AT3G14970, AT3G15010, AT3G15040, AT3G15090, AT3G15120, AT3G15220, AT3G15250, AT3G15351, AT3G15357, AT3G15380, AT3G15420, AT3G15430, AT3G15450, AT3G15470, AT3G15490, AT3G15518,
AT3G15534, AT3G15578, AT3G15604, AT3G15630, AT3G15650, AT3G15690, AT3G15720, AT3G15740, AT3G15800, AT3G15870, AT3G15940, AT3G15980, AT3G16020, AT3G16060, AT3G16070, AT3G16175, AT3G16180, AT3G16190, AT3G16220, AT3G16230, AT3G16270, AT3G16280, AT3G16330, AT3G16350, AT3G16530,
AT3G16560, AT3G16565, AT3G16650, AT3G16660, AT3G16750, AT3G16800, AT3G16820, AT3G16840, AT3G16851, AT3G16940, AT3G17020, AT3G17060, AT3G17080, AT3G17100, AT3G17110, AT3G17120, AT3G17155, AT3G17190, AT3G17260, AT3G17270, AT3G17290, AT3G17340, AT3G17350, AT3G17365, AT3G17380,
AT3G17400, AT3G17450, AT3G17460, AT3G17490, AT3G17500, AT3G17520, AT3G17570, AT3G17580, AT3G17750, AT3G17780, AT3G17800, AT3G17845, AT3G17850, AT3G17890, AT3G17920, AT3G17998, AT3G18020, AT3G18050, AT3G18280, AT3G18430, AT3G18450, AT3G18530, AT3G18640, AT3G18700, AT3G18773,
AT3G18777, AT3G18779, AT3G18870, AT3G18940, AT3G19010, AT3G19035, AT3G19085, AT3G19100, AT3G19230, AT3G19274, AT3G19360, AT3G19390, AT3G19440, AT3G19460, AT3G19515, AT3G19540, AT3G19550, AT3G19560, AT3G19740, AT3G19790, AT3G19850, AT3G19880, AT3G19890, AT3G19940, AT3G19950,
AT3G19970, AT3G20015, AT3G20155, AT3G20200, AT3G20260, AT3G20360, AT3G20460, AT3G20541, AT3G20555, AT3G20557, AT3G20610, AT3G20620, AT3G20650, AT3G20705, AT3G20730, AT3G20800, AT3G20870, AT3G20898, AT3G20920, AT3G20930, AT3G20966, AT3G21010, AT3G21080, AT3G21100, AT3G21130,
AT3G21215, AT3G21295, AT3G21320, AT3G21330, AT3G21338, AT3G21340, AT3G21360, AT3G21390, AT3G21410, AT3G21480, AT3G21481, AT3G21540, AT3G21570, AT3G21650, AT3G21690, AT3G21710, AT3G21770, AT3G21920, AT3G21950, AT3G21965, AT3G22022, AT3G22070, AT3G22072, AT3G22104, AT3G22160,
AT3G22210, AT3G22220, AT3G22240, AT3G22270, AT3G22290, AT3G22410, AT3G22415, AT3G22421, AT3G22520, AT3G22530, AT3G22540, AT3G22570, AT3G22580, AT3G22620, AT3G22710, AT3G22800, AT3G22810, AT3G22870, AT3G22910, AT3G22961, AT3G22968, AT3G22970, AT3G23040, AT3G23080, AT3G23085,
AT3G23145, AT3G23160, AT3G23190, AT3G23200, AT3G23270, AT3G23310, AT3G23325, AT3G23370, AT3G23390, AT3G23420, AT3G23470, AT3G23530, AT3G23605, AT3G23620, AT3G23633, AT3G23690, AT3G23700, AT3G23760, AT3G23860, AT3G23900, AT3G23910, AT3G23930, AT3G23960, AT3G23970, AT3G24110,
AT3G24120, AT3G24130, AT3G24150, AT3G24180, AT3G24230, AT3G24240, AT3G24250, AT3G24360, AT3G24420, AT3G24460, AT3G24465, AT3G24480, AT3G24506, AT3G24517, AT3G24518, AT3G24530, AT3G24542, AT3G24670, AT3G24680, AT3G24700, AT3G24710, AT3G24730, AT3G24740, AT3G24750, AT3G24780,
AT3G24840, AT3G24929, AT3G25014, AT3G25030, AT3G25090, AT3G25130, AT3G25182, AT3G25190, AT3G25210, AT3G25233, AT3G25290, AT3G25450, AT3G25480, AT3G25495, AT3G25570, AT3G25572, AT3G25580, AT3G25597, AT3G25610, AT3G25630, AT3G25660, AT3G25670, AT3G25720, AT3G25725, AT3G25727,
AT3G25750, AT3G25790, AT3G25795, AT3G25840, AT3G25870, AT3G25970, AT3G26040, AT3G26115, AT3G26140, AT3G26380, AT3G26430, AT3G26470, AT3G26511, AT3G26530, AT3G26550, AT3G26580, AT3G26590, AT3G26610, AT3G26612, AT3G26742, AT3G26747, AT3G26750, AT3G26800, AT3G26820, AT3G26860,
AT3G26880, AT3G26910, AT3G26935, AT3G26950, AT3G27025, AT3G27027, AT3G27040, AT3G27050, AT3G27150, AT3G27210, AT3G27220, AT3G27240, AT3G27250, AT3G27320, AT3G27325, AT3G27330, AT3G27340, AT3G27350, AT3G27360, AT3G27400, AT3G27420, AT3G27450, AT3G27470, AT3G27540, AT3G27610,
AT3G27700, AT3G27809, AT3G27860, AT3G27865, AT3G27886, AT3G27950, AT3G28040, AT3G28153, AT3G28155, AT3G28157, AT3G28193, AT3G28220, AT3G28243, AT3G28295, AT3G28310, AT3G28315, AT3G28330, AT3G28350, AT3G28370, AT3G28400, AT3G28420, AT3G28430, AT3G28540, AT3G28550, AT3G28560,
AT3G28570, AT3G28580, AT3G28600, AT3G28610, AT3G28611, AT3G28620, AT3G28650, AT3G28660, AT3G28690, AT3G28700, AT3G28705, AT3G28715, AT3G28760, AT3G28770, AT3G28780, AT3G28810, AT3G28840, AT3G28855, AT3G28915, AT3G28918, AT3G28923, AT3G28925, AT3G28960, AT3G29034, AT3G29050,
AT3G29075, AT3G29077, AT3G29080, AT3G29110, AT3G29120, AT3G29130, AT3G29152, AT3G29170, AT3G29175, AT3G29180, AT3G29187, AT3G29205, AT3G29220, AT3G29230, AT3G29252, AT3G29255, AT3G29260, AT3G29265, AT3G29270, AT3G29300, AT3G29330, AT3G29420, AT3G29431, AT3G29515, AT3G29520,
AT3G29570, AT3G29595, AT3G29618, AT3G29620, AT3G29633, AT3G29634, AT3G29690, AT3G29739, AT3G29760, AT3G29769, AT3G29773, AT3G29774, AT3G29779, AT3G29781, AT3G29783, AT3G29792, AT3G29796, AT3G29800, AT3G29830, AT3G30120, AT3G30147, AT3G30183, AT3G30187, AT3G30200, AT3G30211,
AT3G30212, AT3G30220, AT3G30222, AT3G30230, AT3G30235, AT3G30300, AT3G30335, AT3G30345, AT3G30370, AT3G30390, AT3G30391, AT3G30393, AT3G30405, AT3G30520, AT3G30570, AT3G30580, AT3G30640, AT3G30690, AT3G30705, AT3G30708, AT3G30710, AT3G30716, AT3G30718, AT3G30721, AT3G30737,
AT3G30744, AT3G30803, AT3G30837, AT3G30839, AT3G30841, AT3G30848, AT3G30859, AT3G30885, AT3G31365, AT3G31367, AT3G31420, AT3G31440, AT3G31450, AT3G31915, AT3G31935, AT3G32023, AT3G32029, AT3G32031, AT3G32035, AT3G32036, AT3G32047, AT3G32050, AT3G32115, AT3G32130, AT3G32160,
AT3G32180, AT3G32387, AT3G32389, AT3G32455, AT3G32894, AT3G32904, AT3G32917, AT3G32925, AT3G32975, AT3G32980, AT3G33058, AT3G33163, AT3G33172, AT3G33530, AT3G33565, AT3G33572, AT3G41761, AT3G42110, AT3G42115, AT3G42130, AT3G42140, AT3G42148, AT3G42220, AT3G42251, AT3G42255,
AT3G42280, AT3G42316, AT3G42320, AT3G42360, AT3G42386, AT3G42390, AT3G42545, AT3G42553, AT3G42590, AT3G42621, AT3G42656, AT3G42700, AT3G42713, AT3G42717, AT3G42780, AT3G42792, AT3G42794, AT3G42796, AT3G42810, AT3G42830, AT3G42836, AT3G42837, AT3G42850, AT3G42860, AT3G42900,
AT3G42924, AT3G42940, AT3G43025, AT3G43123, AT3G43150, AT3G43170, AT3G43220, AT3G43250, AT3G43315, AT3G43320, AT3G43352, AT3G43357, AT3G43358, AT3G43430, AT3G43431, AT3G43490, AT3G43550, AT3G43570, AT3G43571, AT3G43573, AT3G43575, AT3G43610, AT3G43620, AT3G43623, AT3G43630,
AT3G43635, AT3G43675, AT3G43722, AT3G43740, AT3G43835, AT3G43880, AT3G43900, AT3G43980, AT3G44006, AT3G44010, AT3G44050, AT3G44090, AT3G44093, AT3G44160, AT3G44171, AT3G44230, AT3G44240, AT3G44245, AT3G44280, AT3G44330, AT3G44370, AT3G44410, AT3G44420, AT3G44440, AT3G44450,
AT3G44605, AT3G44610, AT3G44640, AT3G44704, AT3G44705, AT3G44710, AT3G44717, AT3G44755, AT3G44760, AT3G44780, AT3G44800, AT3G44810, AT3G44830, AT3G44935, AT3G44940, AT3G44950, AT3G44955, AT3G44960, AT3G45040, AT3G45080, AT3G45120, AT3G45160, AT3G45180, AT3G45190, AT3G45230,
AT3G45242, AT3G45248, AT3G45285, AT3G45330, AT3G45390, AT3G45400, AT3G45440, AT3G45510, AT3G45530, AT3G45540, AT3G45550, AT3G45630, AT3G45740, AT3G45750, AT3G45810, AT3G45820, AT3G45840, AT3G45850, AT3G45851, AT3G46086, AT3G46190, AT3G46210, AT3G46240, AT3G46270, AT3G46490,
AT3G46500, AT3G46585, AT3G46630, AT3G46690, AT3G46710, AT3G46720, AT3G46770, AT3G46810, AT3G46910, AT3G46960, AT3G46990, AT3G47030, AT3G47050, AT3G47120, AT3G47130, AT3G47140, AT3G47200, AT3G47280, AT3G47295, AT3G47370, AT3G47380, AT3G47400, AT3G47490, AT3G47590, AT3G47610,
AT3G47630, AT3G47800, AT3G47890, AT3G47965, AT3G48060, AT3G48195, AT3G48208, AT3G48230, AT3G48235, AT3G48237, AT3G48240, AT3G48344, AT3G48370, AT3G48380, AT3G48410, AT3G48440, AT3G48450, AT3G48540, AT3G48550, AT3G48710, AT3G48745, AT3G48790, AT3G48830, AT3G48840, AT3G48860,
AT3G48960, AT3G48970, AT3G48980, AT3G49055, AT3G49100, AT3G49140, AT3G49142, AT3G49150, AT3G49160, AT3G49210, AT3G49220, AT3G49230, AT3G49300, AT3G49400, AT3G49520, AT3G49551, AT3G49610, AT3G49630, AT3G49720, AT3G49930, AT3G49950, AT3G49960, AT3G50022, AT3G50050, AT3G50123,
AT3G50200, AT3G50210, AT3G50301, AT3G50337, AT3G50350, AT3G50376, AT3G50380, AT3G50520, AT3G50540, AT3G50550, AT3G50610, AT3G50620, AT3G50651, AT3G50665, AT3G50680, AT3G50695, AT3G50720, AT3G50755, AT3G50780, AT3G50790, AT3G50808, AT3G50845, AT3G50900, AT3G50940, AT3G51050,
AT3G51057, AT3G51075, AT3G51090, AT3G51120, AT3G51130, AT3G51140, AT3G51190, AT3G51210, AT3G51230, AT3G51280, AT3G51290, AT3G51330, AT3G51340, AT3G51400, AT3G51470, AT3G51570, AT3G51580, AT3G51620, AT3G51632, AT3G51660, AT3G51710, AT3G51720, AT3G51750, AT3G51870, AT3G51940,
AT3G51950, AT3G52050, AT3G52055, AT3G52120, AT3G52220, AT3G52230, AT3G52250, AT3G52260, AT3G52360, AT3G52440, AT3G52460, AT3G52470, AT3G52480, AT3G52490, AT3G52520, AT3G52527, AT3G52530, AT3G52550, AT3G52640, AT3G52870, AT3G52900, AT3G53010, AT3G53065, AT3G53070, AT3G53170,
AT3G53220, AT3G53235, AT3G53270, AT3G53320, AT3G53380, AT3G53390, AT3G53400, AT3G53402, AT3G53403, AT3G53440, AT3G53490, AT3G53560, AT3G53611, AT3G53640, AT3G53668, AT3G53690, AT3G53820, AT3G53950, AT3G53965, AT3G53990, AT3G54070, AT3G54080, AT3G54100, AT3G54120, AT3G54160,
AT3G54200, AT3G54270, AT3G54290, AT3G54310, AT3G54390, AT3G54410, AT3G54440, AT3G54460, AT3G54500, AT3G54510, AT3G54550, AT3G54750, AT3G54760, AT3G54780, AT3G54790, AT3G54970, AT3G55020, AT3G55140, AT3G55350, AT3G55390, AT3G55410, AT3G55420, AT3G55430, AT3G55470, AT3G55520,
AT3G55566, AT3G55677, AT3G55720, AT3G55840, AT3G55860, AT3G55940, AT3G55960, AT3G56050, AT3G56060, AT3G56160, AT3G56200, AT3G56230, AT3G56250, AT3G56277, AT3G56340, AT3G56420, AT3G56430, AT3G56480, AT3G56520, AT3G56540, AT3G56580, AT3G56590, AT3G56600, AT3G56680, AT3G56720,
AT3G56730, AT3G56760, AT3G56770, AT3G56810, AT3G56870, AT3G56880, AT3G57000, AT3G57010, AT3G57120, AT3G57160, AT3G57200, AT3G57280, AT3G57310, AT3G57340, AT3G57400, AT3G57450, AT3G57460, AT3G57470, AT3G57500, AT3G57590, AT3G57600, AT3G57640, AT3G57680, AT3G57710, AT3G57785,
AT3G57800, AT3G57820, AT3G57930, AT3G57950, AT3G57965, AT3G57990, AT3G58020, AT3G58050, AT3G58130, AT3G58140, AT3G58193, AT3G58200, AT3G58210, AT3G58230, AT3G58260, AT3G58290, AT3G58310, AT3G58330, AT3G58400, AT3G58410, AT3G58420, AT3G58480, AT3G58520, AT3G58590, AT3G58600,
AT3G58610, AT3G58630, AT3G58640, AT3G58690, AT3G58720, AT3G58730, AT3G58760, AT3G58770, AT3G58860, AT3G58877, AT3G58880, AT3G59040, AT3G59068, AT3G59080, AT3G59110, AT3G59150, AT3G59180, AT3G59190, AT3G59210, AT3G59230, AT3G59260, AT3G59310, AT3G59340, AT3G59350, AT3G59415,
AT3G59430, AT3G59440, AT3G59450, AT3G59460, AT3G59500, AT3G59570, AT3G59580, AT3G59590, AT3G59650, AT3G59660, AT3G59670, AT3G59680, AT3G59710, AT3G59720, AT3G59730, AT3G59750, AT3G59780, AT3G59800, AT3G59850, AT3G60110, AT3G60164, AT3G60200, AT3G60238, AT3G60260, AT3G60310,
AT3G60320, AT3G60328, AT3G60450, AT3G60490, AT3G60510, AT3G60520, AT3G60560, AT3G60590, AT3G60670, AT3G60680, AT3G60690, AT3G60800, AT3G60810, AT3G60850, AT3G60910, AT3G60920, AT3G61105, AT3G61113, AT3G61160, AT3G61198, AT3G61280, AT3G61330, AT3G61389, AT3G61390, AT3G61610,
AT3G61660, AT3G61670, AT3G61680, AT3G61790, AT3G61820, AT3G61898, AT3G61930, AT3G61947, AT3G61960, AT3G61962, AT3G62010, AT3G62070, AT3G62080, AT3G62200, AT3G62270, AT3G62336, AT3G62360, AT3G62380, AT3G62460, AT3G62490, AT3G62560, AT3G62580, AT3G62620, AT3G62810, AT3G62820,
AT3G62860, AT3G62900, AT3G62970, AT3G63006, AT3G63052, AT3G63070, AT3G63230, AT3G63233, AT3G63240, AT3G63320, AT3G63340, AT3G63450, AT3G63460, AT4G00070, AT4G00124, AT4G00130, AT4G00200, AT4G00305, AT4G00320, AT4G00467, AT4G00530, AT4G00560, AT4G00600, AT4G00651, AT4G00752,
AT4G00780, AT4G00840, AT4G00880, AT4G00890, AT4G00910, AT4G00920, AT4G00940, AT4G00955, AT4G00985, AT4G00990, AT4G01020, AT4G01130, AT4G01180, AT4G01290, AT4G01330, AT4G01350, AT4G01455, AT4G01460, AT4G01490, AT4G01516, AT4G01530, AT4G01590, AT4G01600, AT4G01671, AT4G01760,
AT4G01865, AT4G01897, AT4G01960, AT4G01975, AT4G01990, AT4G02005, AT4G02010, AT4G02030, AT4G02055, AT4G02090, AT4G02100, AT4G02120, AT4G02190, AT4G02200, AT4G02340, AT4G02410, AT4G02450, AT4G02465, AT4G02480, AT4G02540, AT4G02610, AT4G02630, AT4G02660, AT4G02733, AT4G02800,
AT4G02820, AT4G02910, AT4G02930, AT4G02940, AT4G03010, AT4G03030, AT4G03090, AT4G03200, AT4G03230, AT4G03260, AT4G03340, AT4G03364, AT4G03376, AT4G03460, AT4G03695, AT4G03732, AT4G03816, AT4G03824, AT4G03920, AT4G03923, AT4G04000, AT4G04180, AT4G04200, AT4G04260, AT4G04315,
AT4G04316, AT4G04340, AT4G04360, AT4G04375, AT4G04390, AT4G04405, AT4G04410, AT4G04426, AT4G04460, AT4G04525, AT4G04601, AT4G04630, AT4G04650, AT4G04655, AT4G04670, AT4G04680, AT4G04730, AT4G04750, AT4G04790, AT4G04925, AT4G04940, AT4G04960, AT4G04972, AT4G04980, AT4G05018,
AT4G05030, AT4G05060, AT4G05160, AT4G05170, AT4G05260, AT4G05400, AT4G05490, AT4G05523, AT4G05540, AT4G05590, AT4G05595, AT4G05620, AT4G06477, AT4G06489, AT4G06491, AT4G06497, AT4G06508, AT4G06525, AT4G06529, AT4G06537, AT4G06548, AT4G06552, AT4G06556, AT4G06557, AT4G06571,
AT4G06583, AT4G06594, AT4G06596, AT4G06598, AT4G06599, AT4G06608, AT4G06614, AT4G06636, AT4G06646, AT4G07031, AT4G07336, AT4G07339, AT4G07390, AT4G07408, AT4G07524, AT4G07540, AT4G07583, AT4G07664, AT4G07666, AT4G07720, AT4G07747, AT4G07770, AT4G07786, AT4G07795, AT4G07800,
AT4G07932, AT4G07933, AT4G07935, AT4G07967, AT4G07990, AT4G08020, AT4G08022, AT4G08033, AT4G08035, AT4G08039, AT4G08053, AT4G08071, AT4G08090, AT4G08092, AT4G08096, AT4G08115, AT4G08136, AT4G08145, AT4G08151, AT4G08160, AT4G08176, AT4G08230, AT4G08263, AT4G08270, AT4G08275,
AT4G08310, AT4G08345, AT4G08347, AT4G08360, AT4G08370, AT4G08395, AT4G08450, AT4G08455, AT4G08460, AT4G08520, AT4G08540, AT4G08570, AT4G08593, AT4G08596, AT4G08630, AT4G08650, AT4G08690, AT4G08691, AT4G08692, AT4G08760, AT4G08765, AT4G08820, AT4G08830, AT4G08850, AT4G08860,
AT4G08872, AT4G08910, AT4G08945, AT4G08967, AT4G08990, AT4G09012, AT4G09040, AT4G09090, AT4G09130, AT4G09160, AT4G09300, AT4G09432, AT4G09462, AT4G09500, AT4G09560, AT4G09587, AT4G09647, AT4G09660, AT4G09710, AT4G09750, AT4G09770, AT4G09875, AT4G09880, AT4G09890, AT4G09940,
AT4G09950, AT4G09965, AT4G10030, AT4G10060, AT4G10140, AT4G10160, AT4G10170, AT4G10300, AT4G10320, AT4G10370, AT4G10390, AT4G10414, AT4G10440, AT4G10500, AT4G10613, AT4G10630, AT4G10695, AT4G10845, AT4G10890, AT4G11000, AT4G11030, AT4G11120, AT4G11170, AT4G11175, AT4G11190
